Organism: Gallus gallus
Source: Gene Ontology annotations
Aspect: molecular function
Evidence codes: IEA electronic annotation

Genes annotated directly (1):
- SLC32A1 (solute carrier family 32 member 1): enables, IEA

GO term: gamma-aminobutyric acid:proton antiporter activity
Enables the transfer of a solute or solutes from one side of a membrane to the other according to the reaction: 4-aminobutanoate(out) + H+(in) = 4-aminobutanoate(in) + H+(out).
Identifier: GO:0140800
Parent terms: is a proton transmembrane transporter activity; is a gamma-aminobutyric acid transmembrane transporter activity; is a secondary active monocarboxylate transmembrane transporter activity; is a amino acid:monoatomic cation antiporter activity
